regulation of high-density lipoprotein particle assembly
Mus musculus, Gene Ontology annotations

Any process that modulates the frequency, rate, or extent of high-density lipoprotein particle assembly. High-density lipoprotein particle assembly is the aggregation and arrangement of proteins and lipids to form a high-density lipoprotein particle.

Identifier: GO:0090107
Parent terms: is a regulation of protein-containing complex assembly; is a regulation of multicellular organismal process
Regulates: regulates high-density lipoprotein particle assembly
Child terms with annotated genes: positive regulation of high-density lipoprotein particle assembly (2)
Aspect: biological process
Evidence codes: IDA direct assay

Genes annotated directly (1):
- Lcat (lecithin cholesterol acyltransferase): involved in, IDA PMID:19065001

Further genes annotated to more specific terms (2):
- Nr1h2 (nuclear receptor subfamily 1, group H, member 2)
- Abca1 (ATP-binding cassette, sub-family A member 1)
